Organism: Rattus norvegicus
Source: Rat Genome Database disease ontology annotations
Evidence codes: ISO sequence orthology

Genes annotated directly (1):
- Farsa (phenylalanyl-tRNA synthetase subunit alpha): ISO from OMIM; ISO from ClinVar PMID:25741868

Disease: Rajab Interstitial Lung Disease with Brain Calcifications 2
Identifier: DOID:9001670
Synonyms: FARSA-RELATED CONDITION; RILDBC2
Parent terms: is a Rajab Interstitial Lung Disease with Brain Calcifications
